Organism: Homo sapiens
Source: TFLink, small- and large-scale evidence (part 1 of 3)

Targets (10164):
A1BG, A2M, AAAS, AACS, AAGAB, AAK1, AAMDC, AAMP, AAR2, AARS1, AARS2, AARSD1, AASDH, AASDHPPT, AATF, ABAT, ABCA3, ABCA5, ABCA7, ABCB10, ABCB8, ABCB9, ABCC10, ABCC2, ABCC3,
ABCC4, ABCC5, ABCC6, ABCD1, ABCD3, ABCD4, ABCE1, ABCF1, ABCF2, ABCF3, ABHD1, ABHD10, ABHD11, ABHD12, ABHD13, ABHD14A, ABHD14A-ACY1, ABHD14B, ABHD15, ABHD16A, ABHD17A, ABHD17B, ABHD18, ABHD2, ABHD5,
ABI1, ABI2, ABITRAM, ABL1, ABL2, ABLIM2, ABLIM3, ABR, ABRAXAS1, ABRAXAS2, ABT1, ABTB1, ABTB2, ACAA1, ACACA, ACAD10, ACAD11, ACAD8, ACAD9, ACADM, ACADS, ACADSB, ACAP3, ACAT2, ACBD3,
ACBD4, ACBD5, ACBD6, ACD, ACER3, ACIN1, ACLY, ACO1, ACO2, ACOT13, ACOT2, ACOT7, ACOT9, ACOX1, ACOX3, ACP1, ACP2, ACP3, ACP5, ACP6, ACRBP, ACSF2, ACSF3, ACSL3, ACSL4,
ACSL6, ACSM1, ACSM5, ACSS2, ACTA2, ACTB, ACTG1, ACTL6B, ACTL8, ACTMAP, ACTN1, ACTN2, ACTN3, ACTN4, ACTR10, ACTR1A, ACTR1B, ACTR3, ACTR3B, ACTR3C, ACTR6, ACTR8, ACVR1, ACVR1B, ACVR2A,
ACVR2B, ACY1, ACYP1, ACYP2, ADA, ADAM10, ADAM11, ADAM15, ADAM17, ADAM29, ADAM9, ADAMTS14, ADAMTS3, ADAMTS4, ADAMTS6, ADAMTSL4, ADAMTSL5, ADAP1, ADAP2, ADAR, ADARB1, ADAT1, ADAT2, ADCK5, ADCY9,
ADCYAP1, ADD1, ADGRA2, ADGRA3, ADGRB3, ADGRE3, ADGRE5, ADGRF3, ADGRG1, ADGRG3, ADGRG7, ADGRL1, ADGRV1, ADH4, ADH5, ADIPOR2, ADK, ADM, ADNP, ADNP2, ADO, ADORA2A, ADPGK, ADPRH, ADPRHL1,
ADPRM, ADPRS, ADRA1A, ADRA1D, ADRA2C, ADRM1, ADSL, ADSS1, ADSS2, AEBP2, AEN, AFDN, AFF1, AFF4, AFG1L, AFG2A, AFG2B, AFG3L2, AFMID, AFP, AFTPH, AGA, AGAP1, AGAP3, AGBL3,
AGBL5, AGFG1, AGFG2, AGGF1, AGK, AGL, AGMAT, AGO1, AGO2, AGO3, AGO4, AGPAT1, AGPAT2, AGPAT3, AGPAT4, AGPAT5, AGPS, AGRN, AGTPBP1, AGTRAP, AHCTF1, AHCY, AHCYL1, AHCYL2, AHDC1,
AHI1, AHNAK, AHNAK2, AHRR, AHSA2P, AIDA, AIFM1, AIFM2, AIG1, AIMP1, AIMP2, AIRIM, AJM1, AJUBA, AK1, AK2, AK3, AK4, AK6, AK9, AKAIN1, AKAP1, AKAP10, AKAP13, AKAP17A,
AKAP19, AKAP3, AKAP8, AKAP8L, AKAP9, AKIP1, AKIRIN1, AKIRIN2, AKNAD1, AKR1A1, AKR1B1, AKR1B10, AKR7A2, AKT1, AKT1S1, AKT2, AKT3, AKTIP, ALAD, ALAS1, ALB, ALCAM, ALDH16A1, ALDH18A1, ALDH1A2,
ALDH1B1, ALDH1L1, ALDH3A2, ALDH6A1, ALDOA, ALG1, ALG10, ALG10B, ALG11, ALG12, ALG13, ALG2, ALG3, ALG5, ALG6, ALG8, ALKBH1, ALKBH2, ALKBH3, ALKBH4, ALKBH5, ALKBH7, ALMS1, ALOXE3, ALPL,
ALS2, ALS2CL, ALX4, ALYREF, AMACR, AMBP, AMBRA1, AMD1, AMDHD1, AMDHD2, AMER1, AMFR, AMIGO1, AMMECR1, AMMECR1L, AMN1, AMOTL1, AMOTL2, AMPD3, AMZ2, ANAPC1, ANAPC10, ANAPC11, ANAPC13, ANAPC15,
ANAPC16, ANAPC2, ANAPC4, ANAPC5, ANAPC7, ANGEL1, ANGEL2, ANGPT1, ANGPTL4, ANGPTL6, ANGPTL8, ANK1, ANKAR, ANKEF1, ANKFY1, ANKH, ANKHD1, ANKHD1-EIF4EBP3, ANKIB1, ANKLE2, ANKMY1, ANKMY2, ANKRA2, ANKRD10, ANKRD11,
ANKRD12, ANKRD13A, ANKRD13B, ANKRD13C, ANKRD13C-DT, ANKRD13D, ANKRD16, ANKRD17, ANKRD20A4P, ANKRD23, ANKRD24, ANKRD26, ANKRD28, ANKRD30BL, ANKRD31, ANKRD36, ANKRD36B, ANKRD36C, ANKRD37, ANKRD39, ANKRD40, ANKRD44, ANKRD46, ANKRD50, ANKRD52,
ANKRD53, ANKRD54, ANKRD55, ANKRD62, ANKRD63, ANKRD65, ANKRD7, ANKRD9, ANKS1B, ANKS3, ANKS4B, ANKZF1, ANLN, ANO10, ANO6, ANO7, ANO8, ANP32A, ANP32B, ANP32E, ANPEP, ANTKMT, ANTXR1, ANTXR2, ANXA11,
ANXA2, ANXA2R, ANXA4, ANXA5, ANXA6, AOPEP, AP1AR, AP1B1, AP1G1, AP1G2, AP1M1, AP1S1, AP1S2, AP2A1, AP2A2, AP2B1, AP2M1, AP2S1, AP3B1, AP3B2, AP3M2, AP3S1, AP3S2, AP4B1, AP4E1,
AP4M1, AP4S1, AP5B1, AP5M1, AP5S1, AP5Z1, APAF1, APBA1, APBA2, APBA3, APBB1, APBB2, APBB3, APC, APC2, APEH, APEX1, APEX2, APH1A, APH1B, API5, APIP, APLF, APLP1, APLP2,
APMAP, APOA1, APOA2, APOB, APOBEC3B, APOBEC3C, APOBEC3D, APOBEC3G, APOBR, APOC2, APOC3, APOLD1, APOM, APOO, APPBP2, APPL1, APPL2, APRT, APTX, AQP11, AQP8, AQR, ARAF, ARAP1, ARAP3,
ARB2A, ARCN1, AREL1, ARF1, ARF3, ARF4, ARF5, ARF6, ARFGAP1, ARFGAP2, ARFGAP3, ARFGEF1, ARFGEF2, ARFIP1, ARFIP2, ARFRP1, ARG2, ARHGAP1, ARHGAP11A, ARHGAP11B, ARHGAP12, ARHGAP17, ARHGAP19, ARHGAP21, ARHGAP22,
ARHGAP23, ARHGAP25, ARHGAP26, ARHGAP27, ARHGAP28, ARHGAP4, ARHGAP40, ARHGAP42, ARHGAP44, ARHGAP45, ARHGAP5, ARHGDIA, ARHGDIB, ARHGEF1, ARHGEF10, ARHGEF11, ARHGEF12, ARHGEF16, ARHGEF17, ARHGEF18, ARHGEF19, ARHGEF2, ARHGEF25, ARHGEF37, ARHGEF39,
ARHGEF40, ARHGEF6, ARHGEF7, ARID1A, ARID1B, ARID2, ARID3A, ARID3B, ARID3C, ARID4A, ARID4B, ARIH1, ARIH2, ARK2N, ARL1, ARL14EP, ARL15, ARL16, ARL2BP, ARL3, ARL4A, ARL4D, ARL5A, ARL5B, ARL6,
ARL6IP1, ARL6IP4, ARL6IP6, ARL8A, ARL8B, ARMC1, ARMC10, ARMC2, ARMC3, ARMC5, ARMC6, ARMC7, ARMC8, ARMCX2, ARMH1, ARMH3, ARMH4, ARNT, ARPC1A, ARPC1B, ARPC2, ARPC4, ARPC4-TTLL3, ARPC5, ARPC5L,
ARPP19, ARRB1, ARRB2, ARRDC1, ARRDC2, ARRDC3, ARRDC4, ARSA, ARSB, ARSG, ARSK, ART4, ARV1, ARVCF, ASAP2, ASB1, ASB14, ASB3, ASB6, ASB7, ASB8, ASB9, ASCC1, ASCC2, ASCC3,
ASDURF, ASF1A, ASF1B, ASGR1, ASH1L, ASH2L, ASIC4, ASL, ASMTL, ASNSD1, ASPH, ASPHD1, ASPHD2, ASPNAT, ASPSCR1, ASRGL1, ASTE1, ASTN2, ASXL1, ASXL2, ASZ1, ATAD1, ATAD2, ATAD2B, ATAD3A,
ATAD3B, ATAD5, ATAT1, ATE1, ATF1, ATF2, ATF3, ATF4, ATF5, ATF6, ATF6B, ATF7, ATF7-NPFF, ATF7IP, ATF7IP2, ATG10, ATG101, ATG12, ATG13, ATG14, ATG16L1, ATG16L2, ATG2A, ATG3, ATG4A,
ATG4B, ATG4C, ATG4D, ATG5, ATG7, ATG9A, ATIC, ATL1, ATL2, ATL3, ATM, ATMIN, ATN1, ATOSB, ATOX1, ATP11A, ATP11B, ATP11C, ATP13A1, ATP13A2, ATP13A3, ATP13A4, ATP1A1, ATP1B3, ATP23,
ATP2B1, ATP2B4, ATP2C1, ATP5F1A, ATP5F1C, ATP5F1D, ATP5F1E, ATP5IF1, ATP5MC1, ATP5MC2, ATP5MC3, ATP5ME, ATP5MF, ATP5MF-PTCD1, ATP5MG, ATP5MJ, ATP5MK, ATP5PD, ATP5PF, ATP5PO, ATP6V0A1, ATP6V0A2, ATP6V0B, ATP6V0C, ATP6V0D1,
ATP6V0E1, ATP6V0E2, ATP6V1A, ATP6V1B2, ATP6V1C1, ATP6V1D, ATP6V1F, ATP6V1G1, ATP6V1G2, ATP6V1G2-DDX39B, ATP6V1H, ATP7A, ATP7B, ATP8B2, ATP8B3, ATP9B, ATPAF1, ATPAF2, ATPSCKMT, ATR, ATRAID, ATRIP, ATRN, ATRX, ATXN1,
ATXN10, ATXN1L, ATXN2, ATXN2L, ATXN7, ATXN7L1, ATXN7L2, ATXN7L3, ATXN7L3B, AUH, AUNIP, AUP1, AURKA, AURKAIP1, AURKB, AURKC, AVEN, AVL9, AVPI1, AVPR2, AXDND1, AXIN2, AXL, AZI2, AZIN1,
AZU1, B2M, B3GALNT2, B3GALT4, B3GALT6, B3GAT3, B3GLCT, B3GNT2, B3GNT4, B3GNT5, B3GNT8, B4GALNT3, B4GALT2, B4GALT3, B4GALT4, B4GALT6, B4GALT7, B4GAT1, B9D1, BABAM1, BABAM2, BACE1, BACE2, BACH1, BAD,
BAG1, BAG3, BAG5, BAG6, BAHCC1, BAHD1, BAIAP2, BAK1, BAMBI, BANF1, BANP, BAP1, BAP18, BARD1, BARHL1, BATF3, BAX, BAZ1B, BAZ2A, BAZ2B, BBC3, BBIP1, BBLN, BBOF1, BBS1,
BBS2, BBS9, BCAN, BCAP31, BCAR1, BCAR3, BCAS2, BCAS3, BCAS4, BCAT1, BCAT2, BCCIP, BCDIN3D, BCKDHA, BCKDHB, BCKDK, BCL10, BCL2, BCL2L1, BCL2L11, BCL2L12, BCL2L13, BCL2L2, BCL3, BCL6,
BCL7A, BCL7B, BCL7C, BCL9, BCL9L, BCLAF1, BCOR, BCORL1, BCR, BDP1, BECN1, BEGAIN, BEND3, BEND6, BEND7, BET1L, BFAR, BFSP1, BHLHA15, BHLHA9, BHLHE40, BHLHE41, BICD1, BICD2, BICDL1,
BICRA, BICRAL, BID, BIN1, BIRC2, BIRC3, BIRC5, BIRC6, BIVM, BKGD, BLCAP, BLMH, BLOC1S1, BLOC1S2, BLOC1S3, BLOC1S4, BLOC1S5, BLOC1S5-TXNDC5, BLOC1S6, BLTP1, BLTP2, BLTP3A, BLVRA, BLVRB, BMAL1,
BMF, BMI1, BMP1, BMP2K, BMP8A, BMP8B, BMPR2, BMS1, BNIP1, BNIP2, BNIP3L, BOD1, BOD1L1, BOLA1, BOLA3, BOP1, BORA, BORCS5, BORCS7, BORCS7-ASMT, BORCS8, BPGM, BPHL, BPNT1, BPNT2,
BPTF, BRAF, BRAP, BRAT1, BRCA1, BRCA2, BRCC3, BRD1, BRD10, BRD2, BRD3, BRD3OS, BRD7, BRD8, BRD9, BRF1, BRF2, BRI3, BRI3BP, BRICD5, BRIX1, BRK1, BRME1, BRMS1, BROX,
BRPF1, BRPF3, BRSK1, BRSK2, BRWD1, BRWD3, BSDC1, BSG, BSN, BST2, BSX, BTBD1, BTBD10, BTBD19, BTBD2, BTBD3, BTBD9, BTD, BTF3, BTG1, BTG3, BTK, BTN2A2, BTNL9, BTRC,
BUB1, BUB3, BUD13, BUD23, BUD31, BYSL, BZW1, BZW2, C10orf71, C11orf21, C11orf24, C11orf52, C11orf65, C11orf68, C11orf71, C11orf96, C11orf98, C12orf43, C12orf57, C12orf76, C14orf119, C14orf39, C14orf93, C15orf40, C15orf61,
C16orf46, C16orf95, C17orf113, C17orf58, C17orf75, C18orf21, C18orf32, C18orf54, C19orf25, C19orf38, C19orf44, C19orf47, C19orf48P, C19orf53, C19orf67, C19orf73, C19orf81, C1D, C1GALT1, C1GALT1C1, C1GALT1C1L, C1orf122, C1orf159, C1orf174, C1orf21,
C1orf210, C1orf216, C1orf232, C1orf35, C1orf50, C1orf52, C1orf53, C1orf74, C1QBP, C1QL1, C1QL4, C1QTNF1, C1QTNF12, C2, C20orf202, C20orf204, C20orf96, C21orf58, C21orf91, C22orf23, C22orf39, C22orf46P, C2CD2, C2CD2L, C2CD3,
C2CD5, C2orf15, C2orf42, C2orf68, C2orf69, C2orf76, C2orf92, C3, C3orf38, C3orf52, C3orf80, C3orf85, C3orf86P, C4BPA, C4orf33, C4orf36, C4orf46, C5AR1, C5orf24, C5orf63, C6orf120, C6orf136, C6orf47, C6orf52, C6orf62,
C6orf89, C7orf25, C8G, C8orf33, C8orf44, C8orf48, C8orf58, C8orf76, C8orf82, C8orf88, C9, C9orf40, C9orf43, C9orf72, C9orf78, C9orf85, CA1, CA13, CA5A, CA8, CAAP1, CAB39, CAB39L, CABIN1, CABLES2,
CACNA1A, CACNA2D4, CACNB3, CACNG2, CACTIN, CACUL1, CACYBP, CAD, CADM1, CADM2, CADM4, CADPS2, CALB1, CALB2, CALCOCO1, CALCOCO2, CALM1, CALM2, CALM3, CALR3, CALU, CALY, CAMK2B, CAMK2G, CAMK2N1,
CAMK2N2, CAMKK2, CAMKMT, CAMSAP1, CAMSAP2, CAMSAP3, CAMTA1, CAMTA2, CAND1, CAND2, CANT1, CANX, CAP1, CAP2, CAPG, CAPN1, CAPN10, CAPN12, CAPN15, CAPN2, CAPN5, CAPN7, CAPNS1, CAPRIN1, CAPRIN2,
CAPS2, CAPZA1, CAPZA2, CAPZB, CARD10, CARD19, CARD8, CARF, CARHSP1, CARINH, CARM1, CARMIL1, CARMIL2, CARMIL3, CARNMT1, CARS1, CARS2, CASC3, CASD1, CASK, CASKIN1, CASKIN2, CASP2, CASP3, CASP7,
CASP8, CASP9, CASS4, CAST, CASTOR1, CASTOR2, CASTOR3P, CASZ1, CAT, CATIP, CATSPERD, CATSPERE, CATSPERG, CATSPERT, CAV2, CAVIN2, CBARP, CBFA2T2, CBFA2T3, CBFB, CBL, CBLB, CBLL1, CBLN3, CBR1,
CBR4, CBX1, CBX2, CBX3, CBX4, CBX5, CBX7, CBX8, CBY1, CC2D1A, CC2D1B, CC2D2B, CCAR1, CCAR2, CCDC102B, CCDC106, CCDC107, CCDC112, CCDC117, CCDC12, CCDC120, CCDC121, CCDC122, CCDC124, CCDC125,
CCDC126, CCDC127, CCDC134, CCDC136, CCDC137, CCDC138, CCDC14, CCDC142, CCDC144A, CCDC146, CCDC148, CCDC150, CCDC157, CCDC159, CCDC163, CCDC167, CCDC169, CCDC170, CCDC171, CCDC174, CCDC18, CCDC183, CCDC187, CCDC191, CCDC192,
CCDC194, CCDC22, CCDC24, CCDC25, CCDC33, CCDC34, CCDC38, CCDC42, CCDC43, CCDC47, CCDC51, CCDC57, CCDC59, CCDC6, CCDC61, CCDC66, CCDC69, CCDC7, CCDC71, CCDC71L, CCDC74B, CCDC77, CCDC78, CCDC82, CCDC83,
CCDC85B, CCDC85C, CCDC86, CCDC87, CCDC88A, CCDC88B, CCDC88C, CCDC9, CCDC90B, CCDC91, CCDC92, CCDC93, CCDC97, CCDC9B, CCER1, CCER2, CCHCR1, CCL15, CCL15-CCL14, CCL26, CCM2L, CCN1, CCN2, CCNA2, CCNB1,
CCNC, CCND1, CCND3, CCNDBP1, CCNE1, CCNE2, CCNF, CCNG2, CCNH, CCNI, CCNJ, CCNJL, CCNK, CCNL1, CCNL2, CCNQ, CCNT1, CCNT2, CCNY, CCNYL1, CCP110, CCPG1, CCRL2, CCS, CCSAP,
CCSER2, CCT2, CCT3, CCT4, CCT5, CCT6A, CCT6B, CCT7, CCT8, CCZ1, CCZ1B, CD200, CD22, CD24, CD247, CD274, CD276, CD2AP, CD2BP2, CD320, CD52, CD53, CD55, CD58, CD59,
CD63, CD72, CD81, CD8A, CD9, CD99, CD99L2, CDA, CDAN1, CDC123, CDC14A, CDC14B, CDC16, CDC20, CDC25A, CDC25B, CDC25C, CDC26, CDC27, CDC34, CDC37, CDC37L1, CDC40, CDC42, CDC42BPA,
CDC42BPB, CDC42BPG, CDC42EP1, CDC42EP2, CDC42EP4, CDC42SE1, CDC42SE2, CDC45, CDC50A, CDC7, CDC73, CDCA2, CDCA3, CDCA4, CDCA5, CDCA8, CDCP1, CDH1, CDH22, CDH23, CDH24, CDHR2, CDHR3, CDIP1, CDK1,
CDK10, CDK11A, CDK11B, CDK12, CDK13, CDK14, CDK16, CDK17, CDK18, CDK19, CDK2, CDK2AP1, CDK2AP2, CDK4, CDK5, CDK5RAP1, CDK5RAP2, CDK5RAP3, CDK6, CDK7, CDK8, CDK9, CDKAL1, CDKL1, CDKL3,
CDKL5, CDKN1B, CDKN1C, CDKN2AIP, CDKN2C, CDKN2D, CDKN3, CDNF, CDON, CDPF1, CDR2, CDS2, CDT1, CDV3, CDYL, CEACAM21, CEBPA, CEBPB, CEBPG, CEBPZOS, CECR2, CELF1, CELF3, CELF5, CELF6,
CELSR1, CELSR3, CEMIP, CEMP1, CENATAC, CENPA, CENPB, CENPBD1P, CENPC, CENPF, CENPI, CENPK, CENPL, CENPM, CENPN, CENPO, CENPP, CENPS, CENPS-CORT, CENPT, CENPU, CENPV, CENPW, CEP104, CEP112,
CEP120, CEP128, CEP131, CEP135, CEP164, CEP170, CEP170B, CEP19, CEP192, CEP20, CEP250, CEP290, CEP295, CEP350, CEP43, CEP44, CEP57, CEP57L1, CEP63, CEP68, CEP72, CEP76, CEP78, CEP83, CEP85,
CEP89, CEP95, CEP97, CEPT1, CERS2, CERS4, CERS5, CERS6, CERT1, CES2, CETN2, CETN3, CFAP119, CFAP161, CFAP20, CFAP206, CFAP20DC, CFAP210, CFAP251, CFAP298, CFAP298-TCP10L, CFAP299, CFAP36, CFAP410, CFAP418,
CFAP43, CFAP45, CFAP52, CFAP54, CFAP61, CFAP65, CFAP68, CFAP69, CFAP70, CFAP74, CFAP97, CFAP99, CFDP1, CFL1, CFLAR, CGA, CGB2, CGGBP1, CGN, CGNL1, CGRRF1, CHAC2, CHAF1A, CHAF1B, CHAMP1,
CHCHD1, CHCHD2, CHCHD3, CHCHD4, CHCHD5, CHCHD7, CHCT1, CHD1, CHD1L, CHD2, CHD3, CHD7, CHD8, CHD9, CHDH, CHEK1, CHEK2, CHERP, CHFR, CHI3L2, CHIC1, CHIC2, CHID1, CHIT1, CHKB,
CHKB-CPT1B, CHLSN, CHML, CHMP1A, CHMP1B, CHMP2A, CHMP2B, CHMP3, CHMP4A, CHMP4B, CHMP5, CHMP6, CHMP7, CHORDC1, CHP1, CHPF, CHPT1, CHRAC1, CHRD, CHRNA4, CHRNB2, CHST10, CHST11, CHST12, CHST13,
CHSY1, CHTF18, CHTF8, CHTOP, CHUK, CIAO1, CIAO2A, CIAO2B, CIAO3, CIAPIN1, CIB1, CIB2, CIC, CIDEB, CILP, CILP2, CIMAP3, CIMIP5, CIMIP6, CINP, CIP2A, CIPC, CIRBP, CIRSR, CISD1,
CISD3, CISH, CITED1, CITED2, CITED4, CIZ1, CKAP2, CKAP4, CKAP5, CKB, CKLF, CKLF-CMTM1, CKS1B, CKS2, CLASP1, CLASP2, CLASRP, CLBA1, CLCC1, CLCN3, CLCN4, CLCN5, CLCN6, CLCN7, CLDN1,
CLDN12, CLDN14, CLDN16, CLDN23, CLDN6, CLDN7, CLDND1, CLDND2, CLEC16A, CLGN, CLHC1, CLIC1, CLIC2, CLIC4, CLINT1, CLIP1, CLIP3, CLIP4, CLK1, CLK2, CLK3, CLK4, CLN3, CLN5, CLN6,
CLN8, CLNS1A, CLOCK, CLP1, CLPB, CLPP, CLPTM1, CLPTM1L, CLPX, CLSTN1, CLSTN3, CLTB, CLTC, CLTCL1, CLU, CLUH, CLUL1, CLVS1, CMBL, CMC1, CMC2, CMC4, CMIP, CMPK1, CMPK2,
CMSS1, CMTM3, CMTM4, CMTM6, CMTM7, CMTM8, CMTR1, CMTR2, CNBD2, CNBP, CNDP2, CNEP1R1, CNGA1, CNGA3, CNGA4, CNGB1, CNIH1, CNIH2, CNIH3, CNIH4, CNKSR3, CNN1, CNN2, CNNM2, CNNM3,
CNNM4, CNOT1, CNOT10, CNOT11, CNOT12, CNOT2, CNOT3, CNOT4, CNOT6, CNOT6L, CNOT7, CNOT8, CNOT9, CNP, CNPPD1, CNPY2, CNPY3, CNPY4, CNST, CNTD1, CNTNAP2, CNTRL, CNTROB, COA1, COA3,
COA4, COA5, COA6, COA7, COA8, COASY, COBL, COCH, COG1, COG2, COG3, COG4, COG6, COG7, COG8, COIL, COL1A1, COL4A2, COL6A2, COL9A3, COLEC11, COLGALT1, COMMD1, COMMD10, COMMD2,
COMMD3, COMMD3-BMI1, COMMD4, COMMD5, COMMD6, COMMD7, COMMD8, COMMD9, COMT, COMTD1, COP1, COPA, COPB1, COPB2, COPE, COPG1, COPG2, COPRS, COPS2, COPS3, COPS4, COPS5, COPS6, COPS7A, COPS7B,
COPS8, COPS9, COPZ1, COQ10A, COQ10B, COQ2, COQ3, COQ4, COQ5, COQ6, COQ8A, COQ8B, COQ9, CORO1A, CORO1B, CORO1C, CORO2A, CORO6, CORO7, COTL1, COX10, COX14, COX15, COX16, COX17,
COX18, COX19, COX20, COX4I1, COX5A, COX5B, COX6A1, COX6C, COX7A2, COX7A2L, COX7B, COX8A, COXFA4, COXFA4L3, CP, CPA5, CPAMD8, CPAP, CPD, CPEB1, CPEB2, CPEB3, CPEB4, CPED1, CPLANE2,
CPLX2, CPNE1, CPNE2, CPNE7, CPNE8, CPOX, CPPED1, CPQ, CPS1, CPSF1, CPSF2, CPSF3, CPSF4, CPSF6, CPSF7, CPT1C, CPT2, CPTP, CPXM1, CPXM2, CR1L, CRABP2, CRACR2B, CRADD, CRAMP1,
CRAT, CRB1, CRBN, CRCP, CREB1, CREB3, CREBL2, CREBRF, CREBZF, CRELD1, CRELD2, CREM, CRHR1, CRIM1, CRIP1, CRIP3, CRIPAK, CRIPT, CRIPTO, CRK, CRKL, CRLF2, CRLF3, CRLS1, CRNKL1,
CROCC, CRTAP, CRTC1, CRTC2, CRY1, CRY2, CRYAB, CRYBG1, CRYBG2, CRYBG3, CRYL1, CRYM, CRYZ, CRYZL1, CS, CSAD, CSAG1, CSDE1, CSE1L, CSF1, CSGALNACT2, CSHL1, CSK, CSKMT, CSMD1,
CSNK1A1, CSNK1D, CSNK1E, CSNK1G1, CSNK1G2, CSNK1G3, CSNK2A2, CSNK2B, CSPP1, CSRNP1, CSRNP2, CST3, CSTB, CSTF1, CSTF2, CSTF2T, CSTF3, CSTPP1, CT55, CTBP1, CTBP2, CTCF, CTCFL, CTDNEP1, CTDP1,
CTDSP1, CTDSP2, CTDSPL2, CTH, CTHRC1, CTIF, CTNNA1, CTNNA2, CTNNB1, CTNNBIP1, CTNNBL1, CTNND1, CTNS, CTPS1, CTR9, CTSA, CTSB, CTSC, CTSD, CTSF, CTSH, CTSL, CTSV, CTTN, CTTNBP2,
CTU1, CTU2, CTXN2, CUEDC1, CUEDC2, CUL1, CUL2, CUL3, CUL4A, CUL4B, CUL5, CUL7, CUL9, CUTA, CUTC, CUX1, CWC15, CWC22, CWC25, CWC27, CWF19L2, CXADR, CXCL11, CXCL2, CXCR4,
CXorf38, CXorf58, CXXC1, CXXC4, CXXC5, CYB561, CYB561A3, CYB561D2, CYB5A, CYB5D1, CYB5D2, CYB5R4, CYBA, CYBC1, CYCS, CYFIP2, CYGB, CYLD, CYP17A1, CYP1A1, CYP20A1, CYP21A2, CYP24A1, CYP26B1, CYP27A1,
CYP2E1, CYP2R1, CYP2U1, CYP2W1, CYP39A1, CYP4A11, CYP4F3, CYP4V2, CYREN, CYRIB, CYSRT1, CYTH1, CYTH2, CYTH3, CZIB, D2HGDH, DAAM1, DAB1, DAD1, DAG1, DAGLA, DAGLB, DALRD3, DAO, DAP,
DAP3, DAPK1, DAPK2, DAPK3, DARS2, DAW1, DAXX, DAZAP1, DAZAP2, DBF4, DBF4B, DBI, DBN1, DBNDD1, DBNDD2, DBNL, DBP, DBR1, DCAF1, DCAF11, DCAF12, DCAF13, DCAF15, DCAF16, DCAF17,
DCAF4L2, DCAF5, DCAF6, DCAF8, DCAKD, DCBLD1, DCBLD2, DCHS1, DCK, DCLRE1B, DCLRE1C, DCP1A, DCP1B, DCP2, DCPH1, DCTD, DCTN1, DCTN2, DCTN3, DCTN4, DCTN5, DCTN6, DCTPP1, DCUN1D1, DCUN1D2,
DCUN1D4, DCUN1D5, DCXR, DDA1, DDAH2, DDB1, DDB2, DDHD1, DDHD2, DDI2, DDIT3, DDIT4, DDX1, DDX10, DDX11, DDX17, DDX18, DDX19B, DDX21, DDX23, DDX25, DDX27, DDX31, DDX39A, DDX39B,
DDX3X, DDX41, DDX42, DDX46, DDX47, DDX49, DDX5, DDX50, DDX51, DDX52, DDX53, DDX54, DDX55, DDX56, DDX59, DDX6, DEAF1, DEDD, DEDD2, DEF6, DEF8, DEGS1, DEK, DELE1, DEMA1,
DENND10, DENND1A, DENND1B, DENND1C, DENND2B, DENND2D, DENND3, DENND4A, DENND4B, DENND4C, DENND5A, DENND5B, DENND6A, DENND6B, DENR, DEPDC1, DEPDC4, DEPDC5, DEPDC7, DEPP1, DERL2, DERL3, DERPC, DESI1, DESI2,
DET1, DEXI, DFFA, DFFB, DGAT1, DGCR2, DGCR6L, DGCR8, DGKA, DGKD, DGKG, DGKQ, DGKZ, DGLUCY, DGUOK, DHCR7, DHDDS, DHDH, DHFR2, DHODH, DHPS, DHRS1, DHRS11, DHRS13, DHRS2,
DHRS3, DHRS4, DHRS4L2, DHRS7, DHRS7B, DHRSX, DHTKD1, DHX15, DHX16, DHX29, DHX30, DHX32, DHX33, DHX34, DHX35, DHX36, DHX37, DHX40, DHX8, DHX9, DIABLO, DIAPH1, DICER1, DIDO1, DIMT1,
DIP2A, DIP2B, DIP2C, DIPK2A, DIRAS1, DIS3, DIS3L2, DISC1, DISP2, DISP3, DIXDC1, DKC1, DKKL1, DLAT, DLC1, DLD, DLEC1, DLEU1, DLG1, DLG4, DLG5, DLGAP4, DLGAP5, DLK1, DLL1,
DLL4, DLST, DLX1, DLX4, DMAC2, DMAC2L, DMAP1, DMGDH, DMTF1, DMTN, DMWD, DMXL1, DMXL2, DNA2, DNAAF1, DNAAF10, DNAAF11, DNAAF19, DNAAF3, DNAAF4, DNAAF5, DNAAF6, DNAAF8, DNAAF9, DNAH11,
DNAH14, DNAH2, DNAH3, DNAI1, DNAI4, DNAI7, DNAJA1, DNAJA2, DNAJA3, DNAJB1, DNAJB11, DNAJB12, DNAJB13, DNAJB14, DNAJB2, DNAJB4, DNAJB5, DNAJB6, DNAJB9, DNAJC1, DNAJC10, DNAJC11, DNAJC13, DNAJC14, DNAJC16,
DNAJC18, DNAJC19, DNAJC2, DNAJC21, DNAJC22, DNAJC24, DNAJC25, DNAJC25-GNG10, DNAJC27, DNAJC28, DNAJC3, DNAJC30, DNAJC5, DNAJC6, DNAJC7, DNAJC8, DNAJC9, DNAL1, DNAL4, DNASE1, DNASE2, DNER, DNHD1, DNLZ, DNM1,
DNM1L, DNM2, DNM3, DNMBP, DNMT1, DNMT3A, DNMT3B, DNPEP, DNPH1, DNTTIP1, DOCK2, DOCK4, DOCK6, DOCK7, DOCK8, DOCK9, DOHH, DOK1, DOK4, DOLK, DOLPP1, DONSON, DOP1A, DOP1B, DORIP1,
DOT1L, DPCD, DPF1, DPF2, DPH1, DPH5, DPH6, DPH7, DPM2, DPP7, DPP8, DPP9, DPY19L1, DPY19L3, DPY19L4, DPY30, DPYSL2, DPYSL3, DR1, DRAM1, DRAM2, DRAP1, DRC10, DRC3, DRC4,
DRC8, DRC9, DRD2, DRG1, DRG2, DSCAML1, DSCC1, DSE, DSG2, DSN1, DSP, DST, DSTN, DSTYK, DTD1, DTD2, DTL, DTNB, DTNBP1, DTWD1, DTWD2, DTX4, DTYMK, DUS1L, DUS2,
DUS3L, DUSP1, DUSP10, DUSP11, DUSP12, DUSP13B, DUSP14, DUSP16, DUSP18, DUSP19, DUSP21, DUSP23, DUSP28, DUSP3, DUSP5, DUSP7, DUSP8, DUSP9, DUT, DVL1, DVL2, DVL3, DXO, DYM, DYNC1I1,
DYNC1I2, DYNC1LI1, DYNC1LI2, DYNC2I1, DYNC2I2, DYNC2LI1, DYNLL1, DYNLL2, DYNLRB1, DYNLRB2, DYNLT1, DYNLT2, DYNLT2B, DYNLT3, DYNLT4, DYRK1A, DYRK1B, DYRK4, DYSF, DZANK1, DZIP3, E2F1, E2F3, E2F4, E2F6,
E2F7, E2F8, E4F1, EAF2, EAPP, EARS2, EBAG9, EBF1, EBF4, EBNA1BP2, EBP, EBPL, ECD, ECE1, ECE2, ECH1, ECHDC1, ECHDC2, ECHDC3, ECI1, ECI2, ECPAS, ECSIT, ECT2, EDC3,
EDC4, EDEM2, EDEM3, EDF1, EDN1, EDRF1, EED, EEF1A1, EEF1A2, EEF1AKMT1, EEF1AKMT2, EEF1AKMT3, EEF1AKMT4, EEF1AKMT4-ECE2, EEF1B2, EEF1D, EEF1E1, EEF1E1-BLOC1S5, EEF1G, EEF2, EEF2K, EEF2KMT, EEFSEC, EEIG1, EEIG2,
EEPD1, EFCAB13, EFCAB14, EFCAB5, EFCAB7, EFCAB9, EFEMP2, EFHB, EFHC1, EFHD1, EFL1, EFNA1, EFNA3, EFNB1, EFR3A, EFR3B, EFTUD2, EGFL7, EGLN2, EGLN3, EGR1, EGR2, EHBP1, EHBP1L1, EHD1,
EHD2, EHHADH, EHMT1, EHMT2, EI24, EID1, EID2B, EIF1, EIF1AD, EIF1AX, EIF1B, EIF2A, EIF2AK1, EIF2AK4, EIF2B1, EIF2B2, EIF2B3, EIF2B4, EIF2B5, EIF2D, EIF2S1, EIF2S2, EIF2S3, EIF3A, EIF3B,
EIF3D, EIF3E, EIF3F, EIF3G, EIF3H, EIF3J, EIF3K, EIF3L, EIF3M, EIF4A1, EIF4A2, EIF4A3, EIF4B, EIF4E, EIF4E1B, EIF4E2, EIF4EBP2, EIF4ENIF1, EIF4G1, EIF4G2, EIF4G3, EIF4H, EIF5, EIF5A, EIF5B,
EIF6, EIPR1, ELAC1, ELAC2, ELAPOR1, ELAVL1, ELF1, ELF2, ELF4, ELK3, ELK4, ELL, ELL3, ELMOD2, ELMOD3, ELOA, ELOB, ELOC, ELOF1, ELOVL1, ELOVL2, ELOVL3, ELOVL6, ELOVL7, ELP1,
ELP2, ELP3, ELP5, ELP6, EMC1, EMC10, EMC2, EMC3, EMC4, EMC6, EMC7, EMC8, EMD, EME1, EME2, EMG1, EMID1, EML1, EML2, EML3, EML4, EML6, EMSY, EMX1, ENAH,
ENAM, ENC1, ENDOD1, ENDOG, ENDOV, ENGASE, ENHO, ENKD1, ENKUR, ENO1, ENO3, ENOPH1, ENOSF1, ENOX2, ENPP1, ENPP3, ENTPD2, ENTPD4, ENTPD5, ENTPD6, ENTPD8, ENTR1, ENY2, EOGT, EOLA2,
EP300, EP400, EP400P1, EPB41, EPB41L1, EPB41L2, EPB41L4B, EPB42, EPC1, EPC2, EPCAM, EPG5, EPHB3, EPHB4, EPHB6, EPM2A, EPN1, EPN2, EPOR, EPRS1, EPS15, EPS15L1, EPS8, EPS8L1, ERAL1,
ERAP1, ERBB2, ERBB3, ERBIN, ERC1, ERCC1, ERCC2, ERCC3, ERCC4, ERCC5, ERCC6, ERCC6L, ERCC6L2, ERCC8, ERF, ERFE, ERG28, ERGIC1, ERGIC3, ERH, ERI1, ERI2, ERI3, ERICH1, ERLEC1,
ERLIN1, ERLIN2, ERLN, ERMARD, ERMP1, ERN1, ERN2, ERO1A, ERP29, ERRFI1, ERV3-1, ERVFRD-1, ERVK3-1, ESAM, ESCO1, ESCO2, ESD, ESF1, ESPL1, ESPN, ESR2, ESRP1, ESRP2, ESRRA, ESS2,
ESYT1, ESYT2, ETAA1, ETF1, ETFA, ETFB, ETFBKMT, ETFDH, ETFRF1, ETHE1, ETNK1, ETNPPL, ETS1, ETS2, ETV2, ETV3, ETV4, ETV5, ETV6, EVC, EVI5, EVI5L, EVL, EVPL, EWSR1,
EXD1, EXD2, EXD3, EXO5, EXOC1, EXOC1L, EXOC2, EXOC3, EXOC3L1, EXOC5, EXOC6, EXOC7, EXOC8, EXOG, EXOSC1, EXOSC10, EXOSC2, EXOSC3, EXOSC4, EXOSC5, EXOSC6, EXOSC7, EXOSC8, EXOSC9, EXT1,
EXT2, EXTL2, EXTL3, EZH1, EZH2, EZR, F12, F2RL3, F3, F5, F8, FA2H, FAABTP, FAAH, FAAP20, FAAP24, FADD, FADS1, FADS2, FADS3, FAF1, FAF2, FAH, FAHD1, FAHD2A,
FAIM, FAM107B, FAM110A, FAM111A, FAM114A2, FAM117A, FAM120A, FAM120AOS, FAM120B, FAM120C, FAM124A, FAM124B, FAM131A, FAM133B, FAM135A, FAM13A, FAM13B, FAM149B1, FAM156A, FAM161A, FAM161B, FAM162A, FAM167A, FAM168A, FAM168B,
FAM171A1, FAM171A2, FAM174A, FAM174B, FAM174C, FAM178B, FAM182B, FAM184A, FAM186A, FAM187A, FAM193A, FAM193B, FAM199X, FAM204A, FAM20B, FAM20C, FAM216A, FAM217B, FAM219A, FAM219B, FAM220A, FAM221B, FAM222A, FAM222B, FAM227A,
FAM227B, FAM228B, FAM229B, FAM234A, FAM234B, FAM241B, FAM24B, FAM32A, FAM3A, FAM3C, FAM43A, FAM43B, FAM47E, FAM50A, FAM53A, FAM53B, FAM53C, FAM76A, FAM76B, FAM78B, FAM86B1, FAM86C1P, FAM89A, FAM89B, FAM8A1,
FAM91A1, FAM9B, FAN1, FANCA, FANCB, FANCC, FANCD2, FANCG, FANCI, FANCL, FANK1, FAR2, FARP1, FARP2, FARS2, FARSA, FASN, FASTK, FASTKD1, FASTKD2, FASTKD4, FASTKD5, FAU, FAXC, FAXDC2,
FBF1, FBH1, FBL, FBLIM1, FBLN1, FBLN2, FBLN7, FBN3, FBRS, FBXL12, FBXL13, FBXL14, FBXL15, FBXL17, FBXL18, FBXL19, FBXL2, FBXL20, FBXL4, FBXL5, FBXL6, FBXL8, FBXL9P, FBXO10, FBXO11,
FBXO15, FBXO21, FBXO22, FBXO24, FBXO25, FBXO27, FBXO28, FBXO30, FBXO31, FBXO33, FBXO34, FBXO36, FBXO38, FBXO4, FBXO42, FBXO43, FBXO45, FBXO46, FBXO48, FBXO5, FBXO6, FBXO7, FBXO8, FBXO9, FBXW11,
FBXW2, FBXW5, FBXW7, FBXW8, FCER2, FCF1, FCGRT, FCHO1, FCHO2, FCHSD1, FCHSD2, FCRLB, FCSK, FDFT1, FDPS, FDX2, FDXACB1, FDXR, FECH, FEM1A, FEM1B, FEM1C, FEN1, FER, FERMT2,
FERMT3, FERRY3, FEV, FGD4, FGD6, FGF13, FGF22, FGF7, FGFR1, FGFR1OP2, FGFR2, FGFR3, FGFR4, FGGY, FHAD1, FHDC1, FHIP1A, FHIP1B, FHIP2A, FHIP2B, FHL1, FHL2, FHL3, FHOD1, FIBCD1,
FIBP, FIG4, FIGNL1, FILIP1L, FIP1L1, FIRRM, FIS1, FITM2, FIZ1, FKBP15, FKBP1A, FKBP2, FKBP3, FKBP4, FKBP8, FKBPL, FKRP, FKSG62, FKTN, FLAD1, FLII, FLNA, FLOT1, FLOT2, FLRT3,
FLT3LG, FLVCR1, FLYWCH1, FLYWCH2, FMC1, FMNL2, FMNL3, FMR1, FN1, FN3K, FNBP1, FNBP4, FNDC10, FNDC3A, FNDC3B, FNIP1, FNIP2, FNTA, FNTB, FOLR3, FOS, FOSB, FOSL1, FOSL2, FOXA1,
FOXA3, FOXD1, FOXD3, FOXJ2, FOXJ3, FOXK1, FOXK2, FOXL1, FOXL2, FOXL2NB, FOXN2, FOXN3, FOXO3, FOXO4, FOXO6, FOXP1, FOXP4, FOXQ1, FOXRED1, FOXRED2, FPGS, FPGT, FPR1, FRA10AC1, FRAT1,
FRAT2, FRG1, FRMD1, FRMD4B, FRMD6, FRMD8, FRS2, FRS3, FSAF1, FSCN1, FSD1, FSD1L, FSIP1, FST, FSTL3, FTCD, FTCDNL1, FTH1, FTL, FTO, FTSJ1, FUBP1, FUBP3, FUCA2, FUNDC1,
FUNDC2, FUOM, FUS, FUT1, FUT2, FUT4, FUT5, FUT8, FUZ, FXN, FXR1, FXR2, FXYD5, FYCO1, FYRD1, FYTTD1, FZD1, FZD2, FZD3, FZD4, FZD5, FZD6, FZD7, FZD9, FZR1,
G2E3, G3BP2, G6PC3, G6PD, GAA, GAB1, GAB2, GABARAP, GABBR1, GABBR2, GABPA, GABPB1, GABPB2, GABRA6, GABRB1, GABRB2, GABRB3, GABRE, GAD1, GADD45A, GADD45B, GADD45GIP1, GAK, GAL3ST4, GALC,
GALE, GALK2, GALM, GALNS, GALNT1, GALNT10, GALNT11, GALNT18, GALNT2, GALNT7, GALNT9, GALR2, GAMT, GAN, GANAB, GANC, GAPDH, GAPVD1, GAREM1, GAREM2, GARIN5A, GARNL3, GARRE1, GARS1, GART,
GAS2L1, GAS2L3, GAS6, GATA1, GATA2, GATA4, GATA5, GATA6, GATAD1, GATAD2A, GATAD2B, GATB, GATC, GATD1, GATD3B, GATM, GBA1, GBA2, GBE1, GBP4, GBX1, GBX2, GCFC2, GCH1, GCHFR,
GCK, GCKR, GCLC, GCLM, GCN1, GCNT2, GCSAML, GCSH, GDAP1, GDE1, GDF11, GDF15, GDF5, GDF9, GDI1, GDI2, GDNF, GDPD1, GDPD5, GDPGP1, GEMIN2, GEMIN4, GEMIN5, GEMIN6, GEMIN7,
GEMIN8, GEN1, GET1, GET3, GET4, GFER, GFI1, GFI1B, GFM1, GFM2, GFOD1, GFOD2, GFPT1, GFPT2, GFRA2, GFUS, GFY, GGA1, GGA2, GGA3, GGACT, GGCX, GGNBP2, GGPS1, GGT1,
GH1, GHITM, GHRHR, GHRL, GID4, GID8, GIGYF1, GIGYF2, GIN1, GINM1, GINS1, GINS3, GIPC1, GIPC2, GIT1, GIT2, GJC3, GK, GK5, GKAP1, GLA, GLB1, GLB1L, GLB1L2, GLCCI1,
GLCE, GLE1, GLG1, GLI3, GLI4, GLIPR1L2, GLIPR2, GLIS1, GLMN, GLO1, GLOD4, GLRA1, GLRX2, GLRX3, GLRX5, GLS, GLT8D1, GLT8D2, GLTPD2, GLUD1, GLUL, GLYCTK, GLYR1, GM2A, GMCL1,
GMDS, GMEB1, GMEB2, GMFB, GMIP, GMNN, GMPPA, GMPR2, GMPS, GNA11, GNA13, GNAI2, GNAI3, GNAL, GNAO1, GNAQ, GNAS, GNB1, GNB1L, GNB2, GNB4, GNB5, GNE, GNG10, GNG4,
GNG5, GNG7, GNL1, GNL3, GNL3L, GNMT, GNPAT, GNPDA1, GNPDA2, GNPNAT1, GNPTAB, GNPTG, GNS, GOLGA1, GOLGA2, GOLGA3, GOLGA4, GOLGA5, GOLGA7, GOLGA7B, GOLGA8A, GOLGA8B, GOLIM4, GOLM2, GOLPH3,
GOLPH3L, GOLT1A, GON4L, GON7, GOPC, GORAB, GORASP1, GORASP2, GOSR2, GOT1, GOT2, GPAA1, GPALPP1, GPAM, GPANK1, GPAT4, GPATCH11, GPATCH3, GPATCH4, GPATCH8, GPBP1, GPBP1L1, GPC6, GPCPD1, GPD1L,
GPD2, GPHN, GPHRA, GPHRB, GPI, GPKOW, GPN1, GPN2, GPN3, GPNMB, GPR101, GPR107, GPR108, GPR137, GPR137B, GPR146, GPR158, GPR176, GPR180, GPR183, GPR19, GPR21, GPR3, GPR35, GPR37L1,
GPR6, GPR85, GPRASP3, GPRC5C, GPRIN1, GPRIN2, GPS1, GPS2, GPSM1, GPSM2, GPSM3, GPT2, GPX1, GPX3, GPX4, GRAMD1A, GRAMD1C, GRAMD4, GRAP2, GRB2, GRB7, GRHL1, GRHL3, GRHPR, GRIA2

Transcription factor: ZNF639 (zinc finger protein 639)
